Organism: Homo sapiens
Source: MSigDB 2026.2.Hs, KEGG MEDICUS pathways

Members (13):
MAPK3, RAF1, MAPK1, ARAF, MAP2K2, ERBIN, BRAF, NRAS, SHOC2, HRAS, DSG1, MAP2K1, KRAS

Set: KEGG_MEDICUS_REFERENCE_DSG1_TO_RAF_MEK_ERK_PATHWAY
Pathway Definition from KEGG: DSG1 -> ERBIN -| SHOC2 -> RAS -> RAF -> MEK -> ERK. DSG1 to Raf/MEK/ERK pathway. Pathway ID: N02023. Pathway type: Reference. Pathway class: nt06549 Cadherin signaling.
Exact source: N02023
